Organism: Xenopus tropicalis
Source: Alliance of Genome Resources disease annotations
Evidence codes: IEA electronic annotation

Associated genes (2):
- ren (renin): implicated via orthology, IEA based on REN (Hsa)
- actb (actin, beta): marker via orthology, IEA based on ACTB (Hsa)

Disease: hand, foot and mouth disease
A viral infectious disease that results in infection located in skin, has material basis in Enterovirus A (Enterovirus alphacoxsackie), which are transmitted by contaminated fomites, and transmitted by contact with nose and throat secretions, saliva, blister fluid and stool of infected persons. The infection has symptom fever, has symptom poor appetite, has symptom malaise, has symptom sore throat, has symptom painful sores in the mouth, and has symptom skin rash on the palms of the hands and soles of the feet.
Identifier: DOID:10881
Synonyms: Hand, Foot, Mouth Disease; HFMD; vesicular stomatitis and exanthem
Parent terms: is a Coxsackievirus Infections; is a viral infectious disease
